Transcription factor: Zfp141 (zinc finger protein 141)
Species: Mus musculus
Database: DoRothEA, low-confidence levels D and E
Confidence scale: A (highest, curated) to E (lowest, predicted from motifs or co-expression)

Confidence E, positive mode of regulation (919):
1700003E16Rik, 1700030K09Rik, 2310011J03Rik, 2310033P09Rik, 2310061I04Rik, 2610028H24Rik, 3110040N11Rik, 4931414P19Rik, 4933405L10Rik, 6430571L13Rik, 6820408C15Rik, Aaas, Aagab, Abca2, Abcb9, Abhd1, Abhd14a, Abhd14b, Abhd8, Abtb1, Acap3, Acbd4, Acd, Acot8, Acox2,
Acrbp, Acss1, Actr2, Actr3, Adam33, Adamts10, Adamts13, Adck5, Agap3, Agfg1, AI837181, Aip, Ajm1, Akip1, Amd1, Amd2, Amt, Ankrd13b, Ankrd13d, Ankrd16, Ankrd23, Ankrd39, Ankrd53, Anks3, Ankzf1,
Ano8, Ap1g2, Ap2a2, Ap4b1, Ap4m1, Apba3, Apbb3, Arap1, Arcn1, Arfgap3, Arhgap33, Arhgef25, Arhgef33, Arl2, Arl3, Armc7, Arvcf, Asprv1, Atf6, Atg16l2, Atp13a3, Atp1a1, Atp2a2, Atp5if1, Atp6v1g2,
Atxn7l2, Azin2, B4gat1, Babam1, Baiap3, Banp, BC034090, Bcat2, Bcl7a, Bcl7c, Bcs1l, Bend5, Bmp4, Bola1, Borcs6, Brat1, Brf1, Bricd5, Bscl2, Btbd2, Bysl, Bzw1, Bzw2, C030006K11Rik, C1qtnf6,
Calm3, Cand2, Capn10, Card19, Catspere1, Cbfa2t2, Cbln3, Cbx7, Cby1, Cc2d1a, Ccdc102a, Ccdc120, Ccdc136, Ccdc154, Ccdc159, Ccdc24, Ccdc28a, Ccdc30, Ccdc47, Ccdc61, Ccdc74a, Ccdc78, Ccdc88b, Cchcr1, Ccm2,
Ccnyl1, Ccs, Cct2, Cct6a, Cd27, Cdan1, Cdh24, Cdip1, Cdipt, Cdk10, Cdk18, Cdk20, Cdk5rap3, Cdpf1, Cdv3, Cep131, Cep250, Cep89, Cers4, Chchd6, Chd3, Chlsn, Chst12, Chuk, Ciz1,
Cldn15, Clec11a, Clint1, Clk3, Cln3, Clstn1, Cmtm5, Cnnm2, Cnnm3, Cnpy3, Cnpy4, Cog4, Cog7, Commd3, Commd7, Copa, Cops7b, Coq10b, Coq4, Coq8b, Cpeb1, Cplane2, Cpt1c, Cracr2b, Creb3l4,
Creld1, Crip1, Crip3, Crispld2, Crmp1, Crocc, Csnk1a1, Ctbp1, Ctps2, Ctsf, Cuedc2, Cul7, Cuta, Cxxc1, Cyb561a3, Cygb, Cyhr1, Cyp27a1, Cyp4a10, Cyp4a30b, Cyp4a31, Cyp4a32, Czib, Dalrd3, Dbp,
Dcakd, Dcp1b, Dcst2, Ddah2, Ddx21, Dema1, Dennd6b, Dffb, Dgcr6, Dgkz, Dglucy, Dhrs1, Dhx58, Disp1, Dmap1, Dmpk, Dnajb2, Dnajc3, Dnajc4, Dnal4, Dnali1, Dnase1, Dnase1l2, Dnttip2, Dok4,
Dtx3, Dut, Dvl2, Dyrk1b, E2f3, Echdc2, Eda, Eeig1, Efs, Egfl7, Ehmt2, Eif2d, Eif3a, Eif4g1, Ell2, Endov, Engase, Enkd1, Eno2, Ephx2, Epor, Etf1, Eva1b, Evl, Ezh1,
Fam117a, Fam177a, Fam177a2, Fam228b, Fam53b, Fam89b, Fam98c, Fancg, Fbf1, Fbxl15, Fbxo15, Fbxo17, Fbxo24, Fbxo46, Fcgrt, Fcsk, Fdx2, Fgf17, Fkbp8, Flrt1, Flt3l, Fn3k, Fndc11, Frat1, Frs3,
Fuz, Fzr1, Gabbr1, Gal3st1, Gal3st4, Galm, Galt, Gars1, Gas6, Gbe1, Gck, Gclm, Gdpd3, Gfer, Gfm1, Ggt7, Ghdc, Gjc2, Gkap1, Gng7, Gnl2, Gpatch4, Gpr108, Gpr137, Gpr162,
Gpsm1, Grtp1, Gsdmd, Gspt1, Gtpbp4, Gusb, Haao, Haghl, Hat1, Haus2, Haus4, Hcfc1r1, Hcn3, Hdac10, Hdac11, Hdac6, Hdhd3, Hemk1, Hemk2, Hexd, Hexim2, Hif1a, Hinfp, Hirip3, Hmg20b,
Hmgn3, Hnrnph2, Hnrnpr, Hoxa4, Hs1bp3, Hsd17b1, Hsf4, Hspa1a, Hspa1b, Hspa9, Htra2, Hvcn1, Hyi, Iars1, Iffo1, Ift172, Ift27, Igip, Igsf8, Il11ra1, Il11ra2, Ilf2, Inf2, Ing4, Ino80e,
Inpp5e, Inppl1, Ints11, Ints3, Ip6k2, Iqsec1, Iqsec2, Irf3, Irf4, Isyna1, Itga2b, Itgae, Itpkb, Izumo4, Josd2, Kat2a, Kcnc4, Kctd7, Kdm8, Khdc1a, Khdc1b, Khdc1c, Khk, Kifc2, Klc4,
Klhdc3, Klhdc9, Klhl22, Klhl33, Klkb1, Kmt5c, Krabd3, Kyat1, Lamtor4, Larp4, Lcat, Ldoc1, Lig1, Lime1, Lin7b, Llgl1, Llgl2, Lman2l, Lmf2, Lpcat4, Lrfn1, Lrp3, Lrrc14, Lrrc20, Lrrc23,
Lrrc27, Lrrc37a, Lrrc45, Lrrc51, Lrrc59, Lrrc75b, Lrsam1, Lsm12, Ltb, Ltbp3, Ly6g5c, Lyl1, Lztr1, Madcam1, Madd, Maged2, Mamdc4, Mamstr, Man2b2, Map2k1, Map2k5, Map3k10, Map4k2, Mapk1ip1, Mapk1ip1l,
Mapk3, Marchf9, Mast1, Mast3, Mcfd2, Mcrip1, Me3, Med22, Mef2b, Men1, Metrn, Mettl21a, Mettl25b, Mettl26, Mex3b, Mfsd1, Mib2, Mief2, Miip, Mill1, Mill2, Mindy4, Misp3, Mks1, Mllt6,
Mmp11, Mmp15, Mmp23, Mob2, Morn4, Mospd3, Mpi, Mpnd, Mri1, Mroh6, Mrpl41, Mrpl43, Mrpl48, Mrps26, Msantd2, Mta3, Mtarc2, Mtfr1l, Mtmr11, Mus81, Mxd4, Mycbpap, Myh7b, Myo15a, Myo15b,
Mypop, Mzf1, Mzt2, Naa50, Naaladl1, Nampt, Napsa, Nars1, Nat14, Nbeal2, Ndrg3, Neil1, Nelfb, Nfkbil1, Nfyc, Nhlrc4, Niban3, Nicn1, Nip7, Nisch, Nme3, Nmnat3, Nolc1, Nop53, Npdc1,
Npr2, Nprl2, Nr1h3, Nrip2, Nt5m, Nthl1, Nubp2, Nucleolin, Nudt17, Nudt2, Numa1, Nup98, Nxnl2, Nyap1, Nynrin, Oaz2, Ocel1, Odad1, Ogg1, Opn1sw, Oprl1, Orai3, Osbpl7, Osgepl1, P2rx7,
P4htm, Pacs2, Pagr1a, Pagr1b, Pak4, Pan2, Paox, Parp10, Parp16, Patz1, Paxx, Pbxip1, Pcbp4, Pced1a, Pced1b, Pcsk4, Pde12, Pdzd4, Pdzd7, Peg12, Pex6, Pgap2, Pheta1, Phf19, Phldb3,
Phpt1, Pias4, Pidd1, Pigq, Pih1d1, Pinlyp, Pip4k2b, Pitpna, Piwil4, Pla2g6, Plaa, Plcd1, Pld6, Plekhh3, Plpp7, Pmm2, Pnma8b, Pno1, Pnpla7, Pogz, Poll, Pomt1, Pop5, Ppcdc, Ppm1m,
Ppox, Ppp1r37, Ppp1r3e, Ppp1r3f, Ppp1r3g, Ppp2ca, Ppp2r3d, Ppp2r5d, Ppp4r1, Prcd, Prelid3a, Prkar1b, Prkcsh, Prkrip1, Prmt2, Prmt7, Proca1, Prpsap1, Prr14, Prrt1, Prrt2, Prrt3, Prx, Prxl2b, Psd,
Psma3, Psmc1, Psmd11, Psmd12, Psmd14, Psmd7, Psme3, Psme4, Pspn, Ptch2, Ptdss2, Ptov1, Ptrh2, Pxmp4, Pygo2, Pyroxd2, Qrich2, Rab37, Rab3a, Rab40b, Rab40c, Rab5a, Rad52, Rad54b, Rad9a,
Ran, Ranbp10, Rarg, Rarres2, Rasgrp2, Rbck1, Rbm3, Rbm4b, Rccd1, Rcor2, Recql5, Rem1, Repin1, Rex1bd, Rfng, Rftn2, Rfxank, Rgl2, Rgs11, Rhbdl1, Rhpn1, Ribc1, Rinl, Rnaseh1, Rnaseh2a,
Rnaseh2c, Rnaset2a, Rnaset2b, Rnf208, Rnf215, Rnf220, Rnf44, Robo3, Rogdi, Rp9, Rpusd3, Rras, Rrp15, Rsad1, Rusc1, Rwdd3, Sat2, Saxo2, Scrn2, Sec23ip, Sec24a, Seh1l, Selenoi, Selenow, Sema4f,
Sema6c, Septin1, Sergef, Serp2, Serpinb8, Setdb2, Sgsm3, Sh2b1, Sh3glb2, Sharpin, Shf, Shfl, Sigirr, Sirt2, Sirt3, Sirt4, Sirt5, Six5, Skida1, Slc12a9, Slc22a17, Slc25a42, Slc26a11, Slc26a6, Slc27a1,
Slc27a3, Slc27a5, Slc31a1, Slc35e2, Slc41a3, Slc46a1, Slc5a2, Slc68a1, Slc7a1, Smarcal1, Smim8, Smo, Smpd3, Smyd3, Smyd5, Snapc2, Snorc, Snph, Snrnp70, Snrpn, Snupn, Sox12, Spaca9, Spag8, Spata33,
Spatc1l, Specc1l, Spef1, Spin2d, Spin2e, Spin2f, Spin2g, Spout1, Sptbn4, Srd5a1, Srp72, Srpra, Ssbp4, Ssh3, Ssty1, Ssty2, Stambpl1, Stard3, Stat3, Stk11, Stk25, Stk32c, Stk36, Stkld1, Stmn3,
Strap, Stx12, Stx16, Sufu, Sugp1, Swi5, Syngr1, Syp, Tab1, Tapbpl, Taz, Tbc1d10c, Tbc1d13, Tbc1d17, Tbcd, Tbck, Tbkbp1, Tbx19, Tbx6, Tcea2, Tceanc, Tecr, Tedc1, Tfap4, Tfeb,
Tfrc, Thap2, Thap3, Thap7, Thbs3, Them6, Thra, Thyn1, Timm23, Tjap1, Tk2, Tle5, Tmcc2, Tmco4, Tmed2, Tmem106c, Tmem107, Tmem116, Tmem121, Tmem129, Tmem143, Tmem161a, Tmem175, Tmem185a, Tmem205,
Tmem218, Tmem219, Tmem221, Tmem240, Tmem25, Tmem39b, Tmem42, Tmem63a, Tmem74b, Tmem79, Tmem80, Tmem8b, Tmem9, Tmem91, Tmem94, Tmie, Tnfrsf25, Tnfsf12, Tnk2, Tradd, Traf1, Traf2, Traip, Trank1, Trappc2l,
Trappc5, Trim3, Trim45, Trim65, Trip12, Trmt6, Trp53i13, Tsc22d4, Tsks, Tsnaxip1, Tspoap1, Tsr1, Ttll3, Tubg2, Txlnb, Txnrd1, Uba7, Ubac1, Ubqln1, Uckl1, Ucn, Unc119, Unc13d, Unk, Uqcc1,
Uqcc6, Urb2, Usf2, Usp20, Usp21, Usp40, Utp15, Utp4, Vamp1, Vamp2, Vegfb, Vill, Vkorc1, Vps26b, Vps28, Vps37d, Vrk3, Wdr27, Wdr43, Wdr59, Xkr4, Xkr8, Xpo5, Xrcc1, Xrn2,
Xylt2, Yars1, Yjefn3, Ypel3, Ypel4, Zbtb48, Zc4h2, Zcwpw1, Zfhx2, Zfp13, Zfp14, Zfp182, Zfp2, Zfp248, Zfp316, Zfp341, Zfp358, Zfp362, Zfp385c, Zfp414, Zfp428, Zfp444, Zfp467, Zfp511, Zfp512,
Zfp523, Zfp524, Zfp575, Zfp637, Zfp688, Zfp691, Zfp692, Zfp768, Zfp771, Zfp78, Zfp90, Zfy1, Zfy2, Zfyve19, Zfyve21, Zglp1, Zmym3, Zmynd10, Zscan26
